GO term: hydroxytrimethyllysine aldolase activity
Species: Canis lupus familiaris
Database: Gene Ontology annotations
Description: Catalysis of the reaction: (3S)-3-hydroxy-N(6),N(6),N(6)-trimethyl-L-lysine = 4-(trimethylamino)butanal + glycine.
Identifier: GO:0120567
Synonyms: HTMLA
Parent terms: is a aldehyde-lyase activity
Aspect: molecular function
Evidence codes: IEA electronic annotation

Genes annotated directly (2):
- SHMT2 (serine hydroxymethyltransferase 2): enables, IEA
- THA1 (threonine aldolase 1): enables, IEA
